Curated Gene Ontology annotations of one organism
Evidence codes: IDA direct assay; IPI physical interaction

protein-containing complex (cellular component, GO:0032991)
- C0HKC5 (Chitin-binding protein 2): part of, IDA PMID:28634471

identical protein binding (molecular function, GO:0042802)
- C0HKC5: enables, IPI with UniProtKB:C0HKC5 PMID:28634471

defense response to fungus (biological process, GO:0050832)
- P86528 (Chitin-binding protein 3): involved in, IDA PMID:28634471
- C0HKC7 (Chitin-binding protein 4): involved in, IDA PMID:28634471
- C0HKC5: involved in, IDA PMID:28634471

symbiont-mediated pore formation in host plasma membrane (biological process, GO:0044658)
- C0HKC5: involved in, IDA PMID:28634471

Organism: Moringa oleifera
